# Enlarged Liver (MP:0000599)

Organism: Mus musculus
Source: Enrichr library KOMP2 Mouse Phenotypes 2022
Set type: genes associated with a phenotype
Resource: https://www.mousephenotype.org/

Genes (26):
Extl3, Lepr, Ube2f, Tnfaip8l1, Padi4, Zc3h8, Slc9b1, Afdn, Tle4, Epha6, Hacd3, Wdfy3, Slc29a3, Tmed6, Pstpip1, Gapvd1, Chst2, Luc7l, Tbl1xr1, Clcnkb, Cd36, Ubtf, Acoxl, Gna15, Abcg8,
Clasp1
